Organism: Homo sapiens
Source: Harmonizome dataset HPO Gene-Disease Associations
Set type: phenotype
Association: gene-phenotype associations by mapping disease genes to disease phenotypes
Measurement: association by data aggregation

Genes (7):
CA2, DNAJC5, CLCN7, GNPTAB, CLN6, OCRL, TNFRSF11B

Gene set: abnormality of lysosomal metabolism
A major lysosomal function is the breakdown and recycling of macromolecules and organelles into basic precursors. (Human Phenotype Ontology, HP_0004356)
Link: http://compbio.charite.de/hpoweb/showterm?id=HP:0004356
